Rac GTPase binding (GO:0048365)
Caenorhabditis elegans, WormEnrichr library GO Molecular Function 2018

Set type: genes annotated to a Gene Ontology molecular function

Genes (10):
max-2, pak-1, pak-2, plx-1, rga-8, rhi-1, srgp-1, swan-1, unc-73, wsp-1
